# Cataract congenital autosomal dominant

Organism: Homo sapiens
Source: Enrichr library Rare Diseases AutoRIF ARCHS4 Predictions
Set type: genes associated with a disease
Resource: https://amp.pharm.mssm.edu/geneshot/

Genes (200):
ADAMTS7, ADCY6, AHDC1, AJUBA, AKT1, AKT1S1, AMOTL1, ARFGAP1, ARHGAP35, ARHGEF10L, ARHGEF17, ARHGEF37, ASAP3, ATN1, ATP2A2, ATRN, BCAM, BCAR1, BMP1, BOK, CD151, CD276, CD81, CDC42BPB, CDC42BPG,
CDC42EP1, CEP170B, CHPF, CKAP4, CLIP1, CLPTM1, CLUH, CNOT12, COL16A1, COL18A1, COL27A1, COL4A2, COL4A5, COLEC12, CRAT, CSNK1E, CTNNA1, CTNND1, CUEDC1, CUL7, DAB2IP, DAG1, DAPK3, DENND2B, DOCK1,
DOCK6, DSP, DVL3, EFEMP2, EMP2, EPAS1, EPHB4, EPN1, EPS8L2, ERF, ESRP2, EVC, FAM234A, FGFRL1, FKBP10, FKBP9, FOXP4, FZD1, GAS1, GIPC1, GLIS2, GNA11, GPC1, GPR107, H6PD,
HDLBP, HSPB8, IL17RC, INF2, ITGB5, ITPKC, JUP, KANK2, KDELR1, KIAA1217, KIF13A, KIF1C, KIFC3, LAMA5, LAMB1, LAMB2, LAMC1, LDHD, LRP5, LZTS2, MAP3K6, MAST2, MBD3, MEGF8, MICALL1,
MXRA7, MYO1C, NAGLU, NCKAP5L, NCOR2, NDST1, NECTIN2, NFATC4, NFE2L1, NFIC, NHERF2, NHSL3, NID1, NOTCH3, NPLOC4, NUCB1, NXN, OBSL1, P4HB, PACSIN3, PALLD, PARVA, PHLDA3, PHLDB1, PLCD3,
PLEKHG5, PLOD1, PLXNA1, PLXNA3, PLXNB1, PLXNB2, PPARD, PPP1R13L, PPP1R16A, PTK7, PTPN14, PTPRF, PTPRM, PTPRU, PXDC1, RAB11FIP3, RAB11FIP5, RAI1, RHBDF1, RRBP1, RTKN, SACK1G, SACK1H, SAMD4A, SAMD4B,
SASH1, SCAF1, SCAMP4, SCRIB, SDC1, SELENON, SEMA3F, SERPINF1, SERPINH1, SH3BP4, SH3GL1, SH3PXD2A, SH3PXD2B, SHB, SIK2, SLC12A4, SLC39A13, SLC39A7, SLC4A2, SLC9A1, SMTN, SNX33, SORBS3, SPSB1, SYDE1,
SYNPO, TANC1, TAOK2, TBC1D9B, TEAD3, TESK1, TJP1, TMEM184B, TMEM63B, TNRC18, TNS2, TRIP10, TSKU, TSPAN4, TSPAN9, TTYH3, VWA1, WFS1, YAP1, ZC3H7B, ZNF205, ZNF358, ZNF703, ZNF768, ZSWIM8
